Factor: GREB1 (growth regulating estrogen receptor binding 1)
Organism: Homo sapiens
Source: ChIP-Atlas target genes
Method: ChIP-seq peaks within 1 kb of the transcription start site, averaged over public experiments; at most 1,000 genes are listed

Genes ranked by mean peak score (630):
FKBP4, GREB1, RNF223, PDZK1, AMZ1, TPD52L1, SKA2, PRR11, TFF1, ALDH3B2, BCAS3, MTRNR2L8, FMN1, MTRNR2L2, FBP1, SMARCD2, RAB5B, EPS8, UNKL, SULT1A4, SULT1A3, BRIP1, CDH18, DNM2, SLC25A24,
ANXA9, BCAS1, DMRT2, ITGB2, SEPTIN9, SP1, C1QTNF6, ZMYND8, OVOL2, ZNF687, OSBP, GRHL2, DOK7, BATF, CFAP45, TMTC2, RBBP8NL, TBX2, CEP15, NT5DC3, VEPH1, KEAP1, SP2, KIF21A, STIP1,
CDS1, G3BP1, LAMC1, UPK3BL1, CIB3, SLC1A5, CIC, KHSRP, MACROD1, FUT4, SERPINA1, NLK, ARRDC4, MICOS10-NBL1, MICOS10, SACK1A, CST6, UPK3BL2, EIF2AK3, NAB2, CCDC88C, RASAL1, TET3, MOB2, AKAP1,
LATS1, INPP4B, CHPT1, TOM1L2, DRC3, IFRD1, FGGY, TRAF2, DNPEP, KYAT1, STX16, RNF224, BRI3BP, ZNG1E, TCIRG1, ZNG1B, IKBKG, DOLPP1, MPV17L2, RTEL1, MAPK10, CCN5, RGS3, MTRNR2L10, TIPARP,
RFX1, ZNG1C, FNIP2, TRIB1, IGSF3, SLC25A25, NAIF1, TUBB4B, TDRKH, KRT8, MAP3K3, SLC25A36, MANEAL, FRYL, GOLPH3L, ARID4A, SLC25A42, HNRNPC, PRKACA, ENSA, RGPD2, RGPD1, ZNG1F, LRCH4, FBXO24,
ZNF346, SLC16A3, RBL2, TPD52L2, LIMA1, PRSS27, MPHOSPH10, MCEE, ABHD2, S100A16, RASEF, MGP, WWP1, ZMYM5, ISOC2, BMAL1, SLC17A9, ADARB1, UNC13D, ZNG1A, TLE3, DOP1B, ANKRD2, POU5F1, TRIM37,
SPATC1L, AP2A1, ADAP1, SRGAP2, RUMY1, CAP2, TUBD1, RPS6KB1, IGSF9, LYRM1, TJP1, EHF, ATP6V0A4, DCAF7, AFF1, CASP7, TFAP2C, RFWD3, SPTLC2, SARNP, PRSS22, ORMDL2, CDC42SE1, ATP5F1B, TRIQK,
ERP27, CRKL, UBE2C, OSBPL2, PIK3C2G, AP3M2, CA11, FAM227B, DTWD1, ECH1, EVI5L, VBP1, NPAS4, EPN3, CNOT3, GRAMD1A, RAB40C, IQSEC1, EBAG9, PPM1D, HBP1, MRPL45, TMPRSS11F, ZNF823, ITPRIP,
VPS26C, PSMD6, TANC2, TTC39A, TMPRSS13, PIP5KL1, MACC1, RUMY3, ANP32E, RGPD6, RGPD5, ACAP2, TBC1D10B, PCDH1, MYL11, HNRNPL, P4HB, ZBTB3, UPF1, NR2F2, ADAMTSL5, BTG1, ZMYM2, GABPB1, CHD6,
USP31, GLRX5, ZNF77, RPS6KL1, LSMEM1, TMEM160, TUFT1, SRI, PPFIBP2, RNFT1, BFSP1, SRGAP2B, HEBP2, RUMY4, TMEM60, PKP2, PHTF2, GATAD2A, CASKIN2, MTMR12, EIF4A3, PDE4DIP, CHD3, RASA3, TUBB2B,
DLC1, SRGAP2C, RUMY2, VAV3, NFKBIA, ETV4, GPRC5A, TMEM9, TBL1X, PROM2, PLA2G4B, COMT, CAPN8, SIN3A, BCL3, SURF6, PLEKHF2, QRICH1, S100A10, ADGRF4, MPND, KAT7, BIN1, HMGCS1, PRSS23,
URB1, PLA2G10, NCOA3, SPATA2, PHF23, OBSL1, INHA, COQ8A, LRATD2, C5AR2, ZNF750, VGF, LENG1, PRR15L, MTMR4, SLC39A1, TPCN1, DRC10, HSH2D, JUND, APPBP2, MBNL2, TJP2, TTLL5, TRIM56,
SALL4, ERG28, SYT8, CCNP, PALM3, TBC1D3L, TBC1D3I, TBC1D3H, TBC1D3G, TBC1D3D, USP17L5, USP17L30, USP17L29, USP17L28, USP17L27, USP17L26, USP17L25, USP17L24, SERINC4, SCGB1D2, GCLM, ALKBH7, ZSWIM1, MCF2L, ENTPD5,
BBOF1, SLC9A8, TGM1, IRX5, CRNDE, UGT2B15, TMEM229B, PLEKHH1, ATP5MC1, CD59, NFATC2IP, GSPT1, EGR1, HOMEZ, UFSP1, TOMM40, DHX40, DCUN1D4, SYBU, MYZAP, HNRNPA1, GCOM1, CBX5, SPAG7, GPSM1,
WIZ, RNF19A, TBC1D3B, PDK2, IBA57, RNF5, RILPL1, AGPAT1, CLN8, CDK9, ZNF669, NR1D1, NADK, DCTN4, SPTBN4, P2RY6, BLVRB, ZNF799, TBC1D3K, TBC1D3F, TBC1D3E, TBC1D3, HDGFL2, C9orf152, STC2,
EIF2AK2, IFT27, CALHM2, TMEM94, MAF1, SLC19A1, ZNF552, BCAR1, ZRANB3, SPTSSB, SH2D3C, S100A2, R3HDM1, PLCB4, STAT3, TSPAN14, MLST8, CAB39L, PGP, MINK1, PRKG1, PNKD, ANKRD22, VCP, FGD3,
PNPO, MESP1, GBA1, FOXS1, TMCC1, CITED2, ZNRF1, TRIM33, PERCC1, NHLRC1, JUN, DUSP9, DEAF1, ACTL6A, CREBRF, RTKN, TBXA2R, PFDN4, RPLP0, PUM2, MIOS, TUBA1A, PRADC1, GATAD2B, CD63,
CCT7, RAB26, ANKHD1-EIF4EBP3, ANKHD1, GOLGB1, DCAKD, AGO2, PPM1H, GCNT2, DNMBP, DNAH3, SLX1B, SLX1A, GOT1, CALCOCO1, BOLA2B, BOLA2, AKR1E2, SLC6A6, PABPN1, NEURL2, CTSA, PDGFB, ECI1, WIPI1,
SKA1, LRG1, VPS45, PRRT1B, SLC44A2, RGS10, PSMA5, UNC93A, DNAJB5, TAX1BP3, EMC6, CLUH, CKS2, SSTR5, PROSER3, HSPB6, DHRS3, TMEM45A, SYTL5, RBM47, KRTAP3-1, DSTYK, TTC38, HYCC1, CX3CL1,
LACTB, ID1, MSMO1, MRPS15, H2AZ2, CYP1B1, SMAD3, KLRF2, ZNF44, SLC61A1, TMEM79, TBC1D3C, FLAD1, AMOTL2, RABGAP1, MTRNR2L9, HNRNPF, ZNF564, YIF1A, PYM1, LDLR, HRCT1, EXOC2, EPOP, LONRF2,
WBP4, RNF43, PRPF40A, ELF1, CYTH2, ARL6IP6, ACSS1, ZNF574, TEDC1, SMG7, SGMS2, PABPC4L, AKAP9, RHOH, RAB11A, GLCCI1, TOP2A, LOC102723996, ICOSLG, H3Y1, CSDE1, ADIRF, TTC3, TNS1, PIGP,
GSN, ENPP5, PODNL1, PKP4, PEMT, LMCD1, HEXD, DCAF15, BCL11B, ZFYVE21, XRCC3, SLC27A2, KPNB1, ISG20, USP53, KLK6, EVPLL, ZNF609, NFE2L2, IBTK, DTNA, CLCN3, CAMTA1, CCDC174, USP32,
WBP1, NUMB, HNRNPUL1, B4GAT1, VPS13B, RNF139, JAKMIP1, SEC22B, SYNE2, PIK3C2B, FAN1, COMTD1, USPL1, HMGB1, PCTP, IARS1, CSE1L, ACP3, TRIM45, SSNA1, RNF13, NFX1, IL17REL, EPHA1, DMPK,
CD8A, ANXA6, ANAPC2, PPP1R3F, NMNAT3, LSM14A, HSPA5, CCDC59, IFT43, NFKBIZ, HPN, CD55, ARL13B, ANKRD36, RPS6KA2, FAR1, F3, KATNB1, EEA1, RTF2, JUP, VWA3B, VILL, PAIP2B, S100A4,
TTC6, ROBO3, GOLGA7B, FOXA1, ANKRD1, DCAF10, DCLRE1B, AP4B1, RBM4, SIKE1, RBM15, KIAA1217, ARID5B, PXMP4, IQCK, CALB1, C9orf85, ABHD17B, TMEM265, KRT73, PWWP2A, MSL2, DENND2C, PPP1R3G, TRMO,
SLC2A8, MAMSTR, FREM2, GID4, ATPAF2
